Organism: Homo sapiens
Source: MSigDB 2026.2.Hs, WikiPathways

Members (69):
COL2A1, EGFR, MAPK3, CAMK2A, ABCA1, PCNA, HSPA2, TGFB1, NCF1, AGTR1, HDAC5, ICAM1, BAX, CREBBP, MAPK9, IL6, CYBA, CCNE1, COL1A1, SMAD3, PTPN11, UTS2, TNF, PRKACA, EP300,
UTS2R, DDIT3, JAK2, MAPK14, SMAD2, NCF4, ACTA2, VCAM1, ESPL1, RHOA, BCL2, HMOX1, MMP9, CASP3, FN1, FSCN1, MAPK1, PTEN, ALOX5, PLN, NFKB1, CTNNB1, AKT1, MAPK8, COL3A1,
NCF2, AIFM2, MMP2, CASP9, RELA, IL1B, CHUK, NPPB, CYBB, GSK3A, IKBKB, NPPA, NOX4, CDK1, STAT3, TRPC4, GSK3B, IRF3, CDK2

Set: WP_UROTENSIN_II_MEDIATED_SIGNALING
Urotensin II mediated signaling
Exact source: WP5158
